microRNA set: RP11-807G9.2
Species: Homo sapiens
Database: miEAA, NPInter mature

microRNAs (1):
hsa-miR-106a-3p
